Organism: Macaca mulatta
Source: Gene Ontology annotations
Aspect: molecular function
Evidence codes: IEA electronic annotation

Genes annotated directly (1):
- QKI (QKI, KH domain containing RNA binding): enables, IEA

GO term: internal N(7)-methylguanine-containing RNA reader activity
A protein adaptor that recognizes and binds an RNA molecule modified by N(7)-methylguanine (m7G), a modification present at internal sites of mRNAs and some non-coding RNAs.
Identifier: GO:0160089
Parent terms: is a protein-RNA adaptor activity
